Organism: Mus musculus
Source: Enrichr library MGI Mammalian Phenotype 2017
Set type: genes associated with a phenotype

Genes (59):
Lmna, Dido1, Katnb1, Pds5b, Mcph1, Spart, Plk4, Fzr1, Smarca1, Chfr, Rtel1, Fbxo5, Nek7, Kif20b, Nusap1, Brap, Primpol, Hat1, Wdr62, Oga, Stag1, Rif1, Brca2, Aurka, Rb1,
Rae1, Cimap3, Lats1, Tdp2, Btrc, Ranbp2, Cdca8, Cd79a, Pds5a, Gfi1, Mad2l1, Bub1b, Mis18a, Ttyh1, Sirt2, Kif18a, Tacc3, Eif6, Cep63, Gadd45a, Bub3, Aurkb, Cdc25a, Cdc20, Cdk5rap2,
Cenpe, Egr1, Cenpa, Cpap, E4f1, Lats2, Esco2, Gmnn, Bub1

Set: MP:0004046 abnormal mitosis
